Positive Regulation of Cell Cycle (GO:0045787)
Homo sapiens, Enrichr library GO Biological Process 2026

Set type: genes annotated to a Gene Ontology biological process
Resource: http://www.geneontology.org/

Genes (60):
MDM2, PRMT6, MARK4, MSX1, EIF4E, PRKCA, AURKA, TAL1, PKN2, SPHK1, HCFC1, TRIM21, DUSP3, RARA, FGFR2, CITED2, CCNY, SRPK2, ASNS, C6orf89, MAGEA4, USP22, CHEK1, RCC1, TTL,
ANKRD17, NUDT16, USP19, NKX3-1, TGFB2, EIF4EBP1, CCPG1, TCF3, CCNB1, ZPR1, RPS15A, USP2, TRIM32, LGMN, LRP6, HSF1, MEIS2, SCAND3, NUPR1, CCDC57, FOXA1, RGCC, CALR, TBX3, CDC25B,
TGM1, SMOC2, PSMD10, BIRC5, LEF1, PROX1, RAD23A, APP, PTK6, RPS6KB1
